Curated gene-disease associations, DisGeNET
Organism: Homo sapiens
Each line gives the genes, then the name.

CD151 -> Nephropathy with Pretibial Epidermolysis Bullosa and Deafness
NPHS1, PODXL -> Nephrosis, congenital
LAMB2 -> Nephrotic Syndrome, Congenital, With Ocular Abnormalities And Congenital Myasthenic Syndrome
NPHS1 -> Nephrotic Syndrome, Minimal Change
ECE1 -> Nervous System Diseases, Parasympathetic
ECE1 -> Nervous System Diseases, Sympathetic
BANF1 -> Nestor Guillermo progeria syndrome
PHGDH, PSAT1 -> Neu-Laxova syndrome
FLCN -> Neural tissue tumors
SEPTIN9 -> Neuralgic Amyotrophy
NEU1 -> Neuraminidase 1 deficiency
NAGA, TECPR2 -> Neuroaxonal Dystrophies
SLC6A2 -> Neurocirculatory Asthenia
INS -> Neurocognitive Disorders
RHOA -> Neurocutaneous Syndromes
NRAS -> Neurocutaneous melanosis
FOLR1 -> Neurodegeneration Due To Cerebral Folate Transport Deficiency
WDR45, PANK2 -> Neurodegeneration with brain iron accumulation (NBIA)
MYC -> Neuroectodermal Tumors
NKX2-1 -> Neuroendocrine cell hyperplasia of infancy
FTL -> Neuroferritinopathy
NF1 -> Neurofibromatoses
NF1, SPRED1 -> Neurofibromatosis 1
NF2 -> Neurofibromatosis 2
NF1, MAP2K2 -> Neurofibromatosis-Noonan syndrome
NRAS, HTRA1, SH3PXD2A -> Neurofibrosarcoma
CHRM2 -> Neurogenic Urinary Bladder
CHRM2 -> Neurogenic Urinary Bladder, Atonic
CHRM2 -> Neurogenic Urinary Bladder, Spastic
CHRM2 -> Neurogenic Urinary Bladder, Uninhibited
NF2 -> Neuroma, Acoustic, Bilateral
TPI1, XK -> Neuromuscular Diseases
SNAP25, TPI1 -> Neuromuscular Manifestations
AQP4, GFAP, MBP -> Neuromyelitis Optica
DNAJC5 -> Neuronal Ceroid Lipofuscinosis Type 4B
CTSD -> Neuronal Ceroid Lipofuscinosis, Congenital
FLNA -> Neuronal intestinal pseudoobstruction
NOTCH2NLC -> Neuronal intranuclear inclusion disease
DCTN1 -> Neuronopathy, Distal Hereditary Motor, Type Viib
CAPN1 -> Neuropapillitis
